# Ldlrad3

Organism: Mus musculus
Source: miEAA, miRTarBase mature

microRNAs (4):
mmu-miR-329-3p, mmu-miR-466i-3p, mmu-miR-34b-5p, mmu-miR-362-3p
